Organism: Rattus norvegicus
Source: miEAA, GO Annotations indirect mature

microRNAs (19):
- rno-let-7d-3p
- rno-miR-1-3p
- rno-miR-101a-3p
- rno-miR-146a-5p
- rno-miR-151-5p
- rno-miR-15b-5p
- rno-miR-16-5p
- rno-miR-193b-3p
- rno-miR-200a-3p
- rno-miR-221-3p
- rno-miR-222-3p
- rno-miR-24-3p
- rno-miR-29a-3p
- rno-miR-34a-3p
- rno-miR-34a-5p
- rno-miR-378a-3p
- rno-miR-450a-5p
- rno-miR-672-5p
- rno-miR-98-5p

microRNA set: male gonad development (GO:0008584)
